phosphatidic acid metabolic process (GO:0046473)
Homo sapiens, miEAA, GO Annotations indirect mature

microRNAs (53):
hsa-miR-1305, hsa-miR-5011-5p, hsa-miR-505-3p, hsa-miR-6858-3p, hsa-miR-4778-3p, hsa-miR-4709-5p, hsa-miR-190a-3p, hsa-miR-19b-3p, hsa-miR-1277-5p, hsa-miR-4798-3p, hsa-miR-335-5p, hsa-miR-3935, hsa-miR-6873-5p, hsa-miR-19a-3p, hsa-miR-3163, hsa-miR-30a-3p, hsa-miR-125b-2-3p, hsa-miR-656-3p, hsa-miR-6804-5p, hsa-miR-7159-5p, hsa-miR-1304-3p, hsa-miR-4282, hsa-miR-297, hsa-miR-183-3p, hsa-miR-30e-3p,
hsa-miR-577, hsa-miR-4744, hsa-miR-5680, hsa-miR-4643, hsa-miR-4789-3p, hsa-miR-3924, hsa-miR-4639-3p, hsa-miR-223-5p, hsa-miR-1207-3p, hsa-miR-3161, hsa-miR-3614-3p, hsa-miR-4452, hsa-miR-567, hsa-miR-4789-5p, hsa-miR-4676-5p, hsa-miR-513b-5p, hsa-miR-466, hsa-miR-1-3p, hsa-miR-889-3p, hsa-miR-6794-3p, hsa-miR-545-5p, hsa-miR-421, hsa-miR-568, hsa-miR-575, hsa-miR-766-5p,
hsa-miR-4509, hsa-miR-4457, hsa-miR-30d-3p
